GO term: L-valine catabolic process
Species: Mus musculus
Database: Gene Ontology annotations
Description: The chemical reactions and pathways resulting in the breakdown of L-valine.
Identifier: GO:0006574
Synonyms: valine breakdown; valine catabolism; valine degradation
Parent terms: is a branched-chain amino acid catabolic process; is a proteinogenic amino acid catabolic process
Aspect: biological process
Evidence codes: IBA biological aspect of ancestor; IDA direct assay; IEA electronic annotation; IMP mutant phenotype; ISO sequence orthology; ISS sequence or structural similarity

Genes annotated directly (11):
- Aldh6a1 (aldehyde dehydrogenase family 6, subfamily A1): involved in, IDA PMID:7527207; IBA; ISO; IEA
- Acad8 (acyl-Coenzyme A dehydrogenase family, member 8): involved in, IMP PMID:21659959; IEA; ISO PMID:11013134
- Bckdha (branched chain ketoacid dehydrogenase E1, alpha polypeptide): involved in, IMP PMID:31435015
- Hibadh (3-hydroxyisobutyrate dehydrogenase): involved in, IMP PMID:26950361; IDA PMID:7527207; ISS; IBA; 2 more
- Bckdk (branched chain ketoacid dehydrogenase kinase): involved in, ISO; IEA
- Dbt (dihydrolipoamide branched chain transacylase E2): involved in, IMP PMID:16579849
- Bcat1 (branched chain aminotransferase 1, cytosolic): involved in, IDA PMID:14755340; IBA; IEA
- Echs1 (enoyl Coenzyme A hydratase, short chain, 1, mitochondrial): involved in, IMP PMID:38915588; IEA; ISO
- Bcat2 (branched chain aminotransferase 2, mitochondrial): involved in, IMP PMID:14755340; IBA; IEA
- Bckdhb (branched chain ketoacid dehydrogenase E1, beta polypeptide): involved in, IMP PMID:31435015
- Hibch (3-hydroxyisobutyryl-Coenzyme A hydrolase): involved in, IMP PMID:26950361; IBA; IEA; ISO
